Embolism
Rattus norvegicus, Rat Genome Database disease ontology annotations

Blocking of a blood vessel by an embolus which can be a blood clot or other undissolved material in the blood stream.

Identifier: DOID:9002522
Synonyms: Embolisms; Embolus
Parent terms: is a Embolism and Thrombosis
Child terms with annotated genes: Fat Embolism (2); pulmonary embolism (51)
Evidence codes: ISO sequence orthology

Genes annotated directly (5):
- Gp1ba (glycoprotein Ib platelet subunit alpha): susceptibility, ISO PMID:23611001
- Mmp14 (matrix metallopeptidase 14): ISO PMID:15920147
- Mmp2 (matrix metallopeptidase 2): ISO PMID:15920147
- Mmp9 (matrix metallopeptidase 9): ISO PMID:16720380
- Plat (plasminogen activator, tissue type): ISO from CTD PMID:16148626

Further genes annotated to more specific terms (48):
- Nos3 (nitric oxide synthase 3)
- Epo (erythropoietin)
- Serpinc1 (serpin family C member 1)
- RT1-Hb-ps1 (RT1 class II, locus Hb, pseudogene 1)
- Thbd (thrombomodulin)
- Hp (haptoglobin)
- Plau (plasminogen activator, urokinase)
- Serpine1 (serpin family E member 1)
- Kcna1 (potassium voltage-gated channel subfamily A member 1)
- Cx3cl1 (C-X3-C motif chemokine ligand 1)
- Klkb1 (kallikrein B1)
- Mthfr (methylenetetrahydrofolate reductase)
- Fgb (fibrinogen beta chain)
- Htr4 (5-hydroxytryptamine receptor 4)
- Selenon (selenoprotein N)
- Gc (vitamin D binding protein)
- Fgg (fibrinogen gamma chain)
- Fto (FTO, alpha-ketoglutarate dependent dioxygenase)
- Eif2s3 (eukaryotic translation initiation factor 2 subunit gamma)
- Cat (catalase)
- Dab2ip (DAB2 interacting protein)
- Xdh (xanthine dehydrogenase)
- Tbxas1 (thromboxane A synthase 1)
- Hrg (histidine-rich glycoprotein)
- Col4a1 (collagen type IV alpha 1 chain)
- F5 (coagulation factor V)
- Proc (protein C, inactivator of coagulation factors Va and VIIIa)
- Serpinf2 (serpin family F member 2)
- Bhmt (betaine-homocysteine S-methyltransferase)
- F2 (coagulation factor II, thrombin)
- Tbxa2r (thromboxane A2 receptor)
- Vcam1 (vascular cell adhesion molecule 1)
- Fga (fibrinogen alpha chain)
- F13a1 (coagulation factor XIII A1 chain)
- Mybpc3 (myosin binding protein C3)
- Mfn2 (mitofusin 2)
- Pros1 (protein S)
- Cx3cr1 (C-X3-C motif chemokine receptor 1)
- F3 (coagulation factor III, tissue factor)
- Ccl2 (C-C motif chemokine ligand 2)
- Sptlc1 (serine palmitoyltransferase, long chain base subunit 1)
- Mertk (MER proto-oncogene, tyrosine kinase)
- Cftr (CF transmembrane conductance regulator)
- Edn1 (endothelin 1)
- Smarcal1 (SNF2 related chromatin remodeling annealing helicase 1)
- Nppb (natriuretic peptide B)
- Ccn2 (cellular communication network factor 2)
- Dnase1l3 (deoxyribonuclease 1L3)
